# ZNF454 (zinc finger protein 454)

Organism: Homo sapiens
Source: ChEA3 tissue library, prostate
Content: genes co-expressed with the factor in samples of this tissue

Co-expressed genes (300):
THPO, CATSPER3, ZFP2, RP11-244E17.1, RP3-369A17.6, KCNIP1, CCNI2, HPGDS, RP5-874C20.8, COL23A1, RASGEF1C, IL13, GFRA3, EFCC1, NT5C3AP1, CNTN2, RNF130, SLC39A12, PPP1R36, HMGB3P22, ATOX1, CASR, CTD-2026G22.1, HCST, EBF3,
RP11-281O15.7, VIP, BTBD16, LY86, SLC30A8, RIT2, LGALS12, ARPC4-TTLL3, PKD2L1, HAND1, CAMLG, ZIM2, FABP4, PSD, CES5A, PRIMPOL, ZNF879, HESX1, CIDEA, TSKS, XPNPEP2, RP11-578F21.6, RHOXF1, OR14L1, AC002985.3,
SNX31, DEFB124, CTD-2587H24.4, BIRC7, SEL1L2, CTD-2528L19.4, TNNI2, SLC5A7, MISO1, AQP11, BTBD8, FXYD6-FXYD2, CHURC1-FNTB, PPP1R14A, DNAAF11, SEMA5B, TRIM61, SNCG, DYNC1I1, TSNAXIP1, CAPN9, HAS1, SLN, HELQ, MTCO2P21,
CES1P1, CEACAM21, KRT83, ANKRD31, ATP13A4, EGFL6, GFRA2, SLC34A1, CRB2, HSD3BP3, CTD-2195M15.1, RAB3IL1, TTC23L, CTD-2015H6.2, KBTBD8, RBM34, NCR1, KRT8P29, COX7A1, ANGPTL5, TATDN3, RP1-130G2.1, SEPHS2P1, PFN4, TIFAB,
RPLP1P6, CTD-2522B17.8, AOC4P, SLC6A12, HMGB3P3, TNNT3, RP11-798K23.5, RP11-568K15.2, RPL7P18, CHCHD6, TNNT2, MYOZ1, ZNF34, WASHC3, FOSL1P1, TEX264, AURKC, RP11-669B18.1, MAMSTR, GAP43, PLAC8L1, RP11-708J19.3, SPINK4, LGI2, UBE2F-SCLY,
DDTP1, CTC-428G20.1, ALG1L6P, SEPHS1P6, PMF1-BGLAP, SLC13A2, RP11-466G12.2, RP11-530A18.1, RP11-332L8.1, RARRES2, TOR1AIP1, IL38, GLT1D1, TBX20, PGAM1P6, NUDT6, LTC4S, MTCO3P9, TEX44, INMT-MINDY4, AC008074.1, AC007679.4, S100A6, MROH2A, PTPN5,
GSTM1, CDC42P5, KIF25, LRRC23, RP11-26H16.4, PTPRN, SLC4A9, BTN1A1, BTN2A3P, ZNF366, ODAD4, TMCO6, RP11-163O19.8, NYAP1, FOLR2, AC132008.1, RP11-72M10.4, WDR49, RP1-272E8.1, PRSS50, SLC6A7, RNF122, FAM229B, APOC4, NME5,
LARP1P1, TIMD4, AC084219.2, C3orf22, ZHX1-C8orf76, PDCD1, PDE1A, ZNF602P, GUSBP6, NMNAT3, GNA14, ROPN1, PLAAT5, CFAP100, TMED10P2, ZBTB49, CD81, PTGS1, TXK, RP11-529F4.1, ZNF143, TREM2, HELT, ART5, NKX3-2,
TRIML1, KLHDC9, EGFL7, PRAMEF12, UBE2F, ZCWPW2, RP11-395C3.1, RSPO2, BCO1, RP11-345I18.1, SLC2A8, ZNF474, IRF4, OR7E122P, RP11-548K12.1, AC096649.1, RP11-731C17.1, FGF18, P2RX6, CTB-2L9.1, RP11-373N24.2, SYN1, RXFP3, RPL21P42, TH,
IGLV8-61, FAM170A, RPL6P9, KHK, PRKN, C10orf95, TOB2P1, RP11-690C23.3, CH17-224D4.2, PCDHB19P, HOGA1, RIBC1, LIN28AP1, C1orf54, CTD-2593A12.3, IL17B, MTND4LP17, DUX4L9, RP4-633H17.2, RP11-480D4.4, STYXL2, RPSAP39, RP3-336K20__B.2, NR1H4, AC092578.1,
RP4-771M4.2, DAP3P2, MTND3P16, RP11-651P23.2, CYCSP12, RP11-756P10.1, SAXO4, RPL17P17, RP4-801G22.3, RP3-522D1.2, TAC1, RPS17P1, RP11-136I13.1, AC007969.4, CDHR2, AQP12A, GSTO3P, RPS3AP25, AC016561.1, RP11-440D17.5, AC010468.1, AQP12B, PPM1M, FKBP7, OCEL1,
RP4-682E18.1, TTC16, MSGN1, RP11-122G18.9, REM1, RP11-270B14.1, CTXN3, ASS1P7, CTD-2301A4.1, RP5-837O21.2, AC092159.1, AC092933.3, RPL7P17, RP11-123J14.4, UBL5P3, THSD7B, BRD9P2, MRPL50P1, TULP2, GAL3ST1, PCDH12, KCNN1, C1orf185, DPPA2P3, RPL3P13
